Organism: Bos taurus
Source: Gene Ontology annotations
Aspect: cellular component
Evidence codes: IEA electronic annotation; ISS sequence or structural similarity

Genes annotated directly (4):
- CUL3 (cullin 3): located in, IEA
- KLHL21 (kelch like family member 21): located in, IEA; ISS
- TUBG1 (tubulin gamma 1): located in, IEA; ISS
- TUBGCP3 (tubulin gamma complex component 3): located in, IEA

GO term: polar microtubule
Any of the spindle microtubules that come from each pole and overlap at the spindle midzone. This interdigitating structure consisting of antiparallel microtubules is responsible for pushing the poles of the spindle apart.
Identifier: GO:0005827
Synonyms: pole-to-pole microtubule
Parent terms: is a spindle microtubule; part of spindle pole
